# reduced NMDA receptor mediated synaptic activity in barrel cortex

Organism: Mus musculus
Source: Mouse Genome Informatics, Mammalian Phenotype annotations of single-gene genotypes

lower than normal levels of excitatory synaptic current in the barrel cortex

Genes whose perturbation gives this phenotype (1):
- Serpine2 (serine (or cysteine) peptidase inhibitor, clade E, member 2): Serpine2<tm1Dmn>/Serpine2<tm1Dmn> PMID:15509762

Identifier: MP:0001909
Parent terms: is a abnormal somatosensory cortex physiology; is a abnormal NMDA-mediated synaptic currents
